LMNA (lamin A/C) (part 3 of 3)
Homo sapiens, TFLink, small- and large-scale evidence

Targets, continued:
PSTPIP2, PTBP2, PTBP3, PTCD1, PTCD3, PTCH1, PTCHD3, PTCHD4, PTCRA, PTDSS1, PTER, PTGDS, PTGES, PTGFR, PTGFRN, PTGR3, PTGS2, PTH2R, PTHLH, PTK2, PTK2B, PTK7, PTOV1, PTPA, PTPDC1,
PTPN11, PTPN12, PTPN13, PTPN18, PTPN2, PTPN22, PTPN23, PTPN4, PTPN5, PTPN6, PTPN7, PTPN9, PTPRB, PTPRC, PTPRD, PTPRG, PTPRJ, PTPRM, PTPRN, PTPRO, PTPRQ, PTPRR, PTPRS, PTPRT, PTPRU,
PTPRZ1, PTRH2, PTRHD1, PTS, PTTG1, PTX3, PUM1, PUM2, PWWP2A, PXDC1, PXDN, PXDNL, PXN, PYDC2, PYGM, PYHIN1, PYM1, PYROXD1, PYROXD2, PYY, PZP, QARS1, QDPR, QKI, QPCTL,
QPRT, QRFPR, QSOX2, QTGAL, QTMAN, QTRT1, QTRT2, R3HCC1L, R3HDM1, R3HDM2, R3HDM4, RAB10, RAB11FIP3, RAB11FIP5, RAB19, RAB26, RAB27A, RAB27B, RAB29, RAB2A, RAB2B, RAB30, RAB31, RAB32, RAB33B,
RAB37, RAB38, RAB3C, RAB3D, RAB3GAP2, RAB3IL1, RAB3IP, RAB4A, RAB7B, RAB8A, RABEP1, RABGAP1, RABGAP1L, RABGGTB, RABL6, RACGAP1, RACK1, RAD17, RAD18, RAD23A, RAD23B, RAD51AP1, RAD51AP2, RAD51B, RAD51C,
RAD52, RAD54B, RAD54L2, RAD9A, RAD9B, RADIL, RAF1, RAG1, RAG2, RALB, RALGAPA1, RALGAPA2, RALGAPB, RALGPS1, RALGPS2, RALYL, RANBP1, RANBP17, RANBP2, RANBP3, RANBP9, RAP1B, RAPGEF1, RAPGEF2, RAPGEF3,
RAPGEF4, RAPH1, RARS2, RASA2, RASAL2, RASGEF1C, RASGRF1, RASGRF2, RASGRP1, RASGRP2, RASGRP3, RASL10A, RASSF1, RASSF5, RASSF6, RASSF9, RAVER1, RAX2, RB1CC1, RBBP7, RBBP8, RBBP8NL, RBCK1, RBFOX1, RBFOX2,
RBFOX3, RBKS, RBL2, RBM10, RBM19, RBM22, RBM34, RBM39, RBM4, RBM44, RBM46, RBM48, RBM4B, RBM5, RBM6, RBM7, RBM8A, RBMS1, RBMS3, RBMXL1, RBMXL2, RBP2, RBP4, RBPJ, RBPJL,
RBPMS, RBSN, RC3H2, RCAN1, RCAN3, RCC1L, RCHY1, RCN1, RCN2, RCN3, RCOR1, RCOR3, RCSD1, RCVRN, RD3L, RDH11, RDH12, RDH13, RDH16, RDH5, RDM1, RDX, RECK, RECQL, RECQL4,
REEP2, REEP6, REG1A, REG1B, RELCH, RELN, REP15, REPS1, RER1, RERG, RESP18, RETNLB, RETREG3, RETSAT, REV1, REV3L, REXO1, REXO2, RFC1, RFC3, RFC4, RFC5, RFFL, RFK, RFLNA,
RFPL3, RFPL4B, RFTN1, RFWD3, RFX2, RFX3, RFX4, RFX6, RFX8, RFXANK, RGL3, RGMA, RGMB, RGS1, RGS10, RGS13, RGS14, RGS17, RGS2, RGS20, RGS22, RGS3, RGS4, RGS5, RGS6,
RGS8, RGSL1, RHBDD2, RHBDF1, RHBDF2, RHBDL3, RHEX, RHOBTB1, RHOBTB3, RHOC, RHOH, RHOT2, RIBC1, RIC3, RIC8A, RIC8B, RICTOR, RIF1, RIIAD1, RILPL1, RIMBP2, RIMKLA, RIMKLB, RIMOC1, RIMS1,
RIMS2, RIN2, RIOK3, RIOX2, RIPK2, RIPOR1, RIPOR2, RIPOR3, RIT1, RIT2, RLIG1, RLN2, RMC1, RMDN1, RMDN2, RMDN3, RMI2, RMND1, RMND5B, RMP64, RNASE11, RNASE4, RNASEH2B, RNASEL, RNF10,
RNF111, RNF112, RNF113B, RNF115, RNF125, RNF126, RNF128, RNF13, RNF130, RNF138, RNF14, RNF144A, RNF148, RNF149, RNF150, RNF166, RNF167, RNF168, RNF175, RNF182, RNF183, RNF185, RNF19A, RNF2, RNF212,
RNF212B, RNF213, RNF215, RNF216, RNF217, RNF220, RNF225, RNF227, RNF31, RNF32, RNF39, RNF43, RNLS, RNMT, RNPC3, RNPEP, ROBO1, ROBO2, ROBO4, ROCK2, ROR2, RORA, RORB, RORC, RP1,
RP2, RPA3, RPAP3, RPGR, RPGRIP1, RPH3A, RPH3AL, RPL13, RPL15, RPL22L1, RPL3, RPL35A, RPL6, RPL7A, RPL9, RPP14, RPP30, RPRD1B, RPRD2, RPRML, RPS13, RPS15A, RPS19, RPS3, RPS6,
RPS6KA1, RPS6KA2, RPS6KA3, RPS6KA5, RPS6KB1, RPS6KB2, RPS6KC1, RPUSD3, RPUSD4, RRAGC, RREB1, RRM1, RRN3, RRP12, RRP1B, RSAD1, RSAD2, RSBN1, RSBN1L, RSF1, RSKR, RSPH14, RSPH4A, RSPO2, RSPO3,
RSPRY1, RSRC2, RTBDN, RTF2, RTKN, RTKN2, RTL1, RTN1, RTN2, RTN3, RTN4, RTN4IP1, RTP1, RTP2, RTP5, RTRAF, RTTN, RUBCN, RUBCNL, RUFY1, RUFY2, RUFY3, RUNDC3B, RUNX1, RUNX1T1,
RUNX3, RUSC1, RUSC2, RUVBL1, RUVBL2, RWDD2B, RWDD4, RXFP1, RXRA, RXRB, RXRG, RYK, RYR1, RYR3, S100A12, S1PR1, SAA2, SAA2-SAA4, SACK1A, SACK1F, SACM1L, SAFB, SAFB2, SALL3, SAMD12,
SAMD14, SAMD15, SAMD3, SAMD4B, SAMD8, SAMSN1, SAMTOR, SANBR, SAP18, SAP25, SAP30, SAR1B, SARDH, SARM1, SARS1, SARS2, SART3, SASH1, SAT1, SATB1, SATB2, SAXO4, SAXO5, SBDS, SBF2,
SBK2, SBSPON, SC5D, SCAF11, SCAF8, SCAI, SCAMP3, SCAMP4, SCAND3, SCAP, SCAPER, SCARA5, SCCPDH, SCEL, SCFD1, SCFD2, SCG5, SCGB1D1, SCGB2A1, SCGB2B2, SCGB3A1, SCIN, SCLT1, SCLY, SCMH1,
SCML4, SCN11A, SCN1A, SCN2A, SCN3A, SCN7A, SCN8A, SCNN1A, SCNN1B, SCPEP1, SCRIB, SCRN3, SCTR, SCYL1, SCYL2, SDAD1, SDC1, SDC2, SDCBP, SDCBP2, SDCCAG8, SDF4, SDR16C5, SDR39U1, SDR42E1,
SDSL, SEC11A, SEC11C, SEC14L1, SEC14L4, SEC14L5, SEC16A, SEC16B, SEC22B, SEC22C, SEC23A, SEC23IP, SEC24A, SEC24D, SEC31A, SEC31B, SEC61A2, SEC63, SECISBP2, SEH1L, SEL1L, SEL1L2, SEL1L3, SELENBP1, SELENOF,
SELENOH, SELENOT, SELENOV, SELL, SELP, SEM1, SEMA3C, SEMA3D, SEMA3E, SEMA4A, SEMA4B, SEMA4D, SEMA4G, SEMA5B, SEMA6A, SEMA6C, SEMA7A, SENP1, SENP2, SENP3, SENP3-EIF4A1, SENP5, SENP6, SENP7, SENP8,
SEPSECS, SEPTIN1, SEPTIN10, SEPTIN11, SEPTIN3, SEPTIN4, SEPTIN7, SEPTIN8, SEPTIN9, SERAC1, SERBP1, SERGEF, SERINC3, SERINC4, SERPINA1, SERPINA10, SERPINA3, SERPINA5, SERPINB1, SERPINB10, SERPINB11, SERPINB13, SERPINB5, SERPINB7, SERPINB8,
SERPINC1, SERPIND1, SERPINE2, SERPINE3, SERPINF1, SERPINI1, SERTAD3, SERTAD4, SESN1, SESTD1, SETD2, SETD3, SETD4, SETD5, SETDB1, SETSIP, SEZ6L2, SF1, SF3A1, SF3A3, SF3B1, SF3B2, SF3B3, SF3B5, SFI1,
SFMBT1, SFMBT2, SFPQ, SFR1, SFSWAP, SFT2D1, SFTA3, SFTPC, SFXN1, SFXN5, SGCA, SGCB, SGCE, SGCG, SGIP1, SGK1, SGK2, SGK3, SGMS1, SGMS2, SGO1, SGPL1, SGTA, SH2D4B, SH2D5,
SH3BGRL, SH3BGRL2, SH3BP1, SH3BP2, SH3BP4, SH3D19, SH3GLB2, SH3KBP1, SH3PXD2A, SH3RF2, SH3TC2, SH3YL1, SHANK1, SHANK2, SHC1, SHC2, SHC3, SHE, SHF, SHFL, SHISA7, SHISA9, SHKBP1, SHOC1, SHOX,
SHOX2, SHROOM2, SHROOM3, SHROOM4, SIAE, SIAH1, SIDT1, SIDT2, SIGLEC12, SIGLEC6, SIGLEC7, SIGLEC9, SIK2, SIL1, SIM1, SIM2, SIMC1, SIN3B, SINHCAF, SIPA1, SIPA1L1, SIPA1L2, SIRAL1, SIRPB1, SIRPB2,
SIRPG, SIX1, SKA2, SKAP1, SKAP2, SKIC2, SKIC3, SKIC8, SKIL, SLA, SLAIN1, SLAIN2, SLAMF7, SLC10A1, SLC10A3, SLC10A4, SLC10A7, SLC11A1, SLC12A1, SLC12A3, SLC12A5, SLC12A6, SLC12A7, SLC12A8, SLC13A3,
SLC13A4, SLC13A5, SLC14A1, SLC15A1, SLC15A2, SLC15A3, SLC15A4, SLC16A6, SLC16A7, SLC16A9, SLC17A1, SLC17A2, SLC17A3, SLC17A5, SLC17A7, SLC17A8, SLC18A1, SLC18A2, SLC18A3, SLC19A1, SLC19A4P, SLC1A1, SLC1A3, SLC1A5, SLC1A6,
SLC1A7, SLC20A1, SLC20A2, SLC22A1, SLC22A14, SLC22A15, SLC22A3, SLC22A31, SLC22A5, SLC24A1, SLC24A2, SLC24A4, SLC24A5, SLC25A13, SLC25A14, SLC25A16, SLC25A17, SLC25A2, SLC25A21, SLC25A23, SLC25A27, SLC25A29, SLC25A30, SLC25A36, SLC25A37,
SLC25A40, SLC26A11, SLC26A2, SLC26A3, SLC26A6, SLC26A7, SLC26A8, SLC2A1, SLC2A2, SLC2A3, SLC2A9, SLC30A10, SLC30A5, SLC30A9, SLC35A2, SLC35A3, SLC35B1, SLC35B3, SLC35F1, SLC35F3, SLC35F4, SLC35F5, SLC35G1, SLC35G3, SLC35G5,
SLC36A1, SLC37A1, SLC37A3, SLC38A1, SLC38A11, SLC38A3, SLC38A4, SLC38A5, SLC38A6, SLC38A7, SLC38A9, SLC39A1, SLC39A13, SLC39A2, SLC39A5, SLC39A8, SLC39A9, SLC40A1, SLC43A1, SLC43A2, SLC44A2, SLC44A3, SLC44A4, SLC45A2, SLC46A1,
SLC47A2, SLC4A1, SLC4A10, SLC4A2, SLC4A5, SLC4A7, SLC4A8, SLC4A9, SLC50A1, SLC51A, SLC52A1, SLC5A10, SLC5A4, SLC5A5, SLC60A1, SLC66A2, SLC66A3, SLC67A1, SLC67A2, SLC68A1, SLC6A13, SLC6A14, SLC6A18, SLC6A2, SLC6A3,
SLC6A4, SLC7A1, SLC7A5, SLC7A6, SLC7A7, SLC7A8, SLC7A9, SLC8A3, SLC8B1, SLC9A2, SLC9A3, SLC9A4, SLC9A5, SLC9A6, SLC9B1, SLC9C1, SLCO1B3, SLCO1C1, SLCO2B1, SLCO3A1, SLCO4A1, SLCO4C1, SLCO5A1, SLCO6A1, SLF1,
SLF2, SLFN11, SLFN12L, SLFN13, SLIT1, SLIT2, SLITRK1, SLITRK3, SLK, SLMAP, SLN, SLTM, SLU7, SMAD1, SMAD2, SMAD4, SMAD9, SMAP2, SMARCA2, SMARCA4, SMARCA5, SMARCAL1, SMARCB1, SMARCC1, SMARCC2,
SMARCD1, SMARCD2, SMARCD3, SMARCE1, SMC2, SMC5, SMCHD1, SMCO3, SMCO4, SMG1, SMG6, SMG7, SMG9, SMIM15, SMIM17, SMIM21, SMIM22, SMIM31, SMIM35, SMIM36, SMLR1, SMO, SMOC2, SMOX, SMPD1,
SMPD4, SMTN, SMU1, SMUG1, SMYD3, SMYD5, SNAP23, SNAP25, SNAP47, SNAP91, SNCAIP, SND1, SNED1, SNRK, SNRNP25, SNRNP48, SNRNP70, SNRPA, SNRPD3, SNRPE, SNRPF, SNRPN, SNTG1, SNTG2, SNTN,
SNUPN, SNX10, SNX14, SNX16, SNX2, SNX25, SNX27, SNX3, SNX30, SNX31, SNX32, SNX7, SNX8, SOCS6, SOD2, SOFU1, SORBS1, SORBS2, SORBS3, SORCS1, SORL1, SORT1, SOS1, SOWAHB, SOX5,
SOX6, SOX9, SP100, SP110, SP140, SP140L, SP7, SPAAR, SPACA1, SPACA3, SPACA5, SPACA6, SPAG1, SPAG16, SPAG17, SPAG5, SPAG6, SPAG9, SPAM1, SPATA1, SPATA13, SPATA17, SPATA18, SPATA22, SPATA24,
SPATA45, SPATA6, SPATC1L, SPATS2, SPATS2L, SPC25, SPCS2, SPCS3, SPDYA, SPDYC, SPECC1, SPEF2, SPESP1, SPG21, SPG7, SPIB, SPIDR, SPIN2A, SPINK1, SPINK2, SPINK7, SPINT2, SPINT3, SPIRE2, SPMAP2L,
SPMIP2, SPMIP6, SPMIP7, SPN, SPO11, SPOCD1, SPOCK1, SPOCK2, SPOCK3, SPON2, SPOPL, SPP1, SPPL2B, SPPL2C, SPRED2, SPRR1A, SPRR2F, SPRR3, SPRR5, SPSB1, SPTA1, SPTAN1, SPTB, SPTBN1, SPTBN2,
SPTBN5, SPTLC1, SPTLC2, SPZ1, SQOR, SRC, SRCAP, SREK1IP1, SRFBP1, SRGAP3, SRPK1, SRPK2, SRPK3, SRPRB, SRR, SRRM1, SRRM2, SRRT, SRSF11, SRSF3, SRSF4, SRSF5, SRSF7, SS18, SSB,
SSBP1, SSBP2, SSBP3, SSC4D, SSC5D, SSH1, SSH3, SSMEM1, SSR1, SSR3, SSU72L6, SSUH2, SSX2IP, ST13, ST14, ST18, ST20, ST3GAL2, ST3GAL3, ST3GAL6, ST6GAL1, ST6GALNAC1, ST6GALNAC4, ST6GALNAC5, ST7,
ST7L, ST8SIA1, ST8SIA3, ST8SIA4, ST8SIA6, STAB1, STAB2, STAC, STAC2, STAG1, STAG2, STAG3, STAM, STAMBP, STAMBPL1, STAR, STARD10, STARD4, STARD9, STAT2, STAT3, STAT4, STAT5A, STAT6, STATH,
STAU1, STAU2, STC1, STEAP4, STIL, STIM1, STK10, STK11IP, STK17A, STK17B, STK25, STK26, STK3, STK31, STK32A, STK33, STK38L, STKLD1, STMN1, STMN2, STMN4, STMND1, STN1, STOML1, STON2,
STOX2, STPG1, STPG4, STRADA, STRADB, STRBP, STRN3, STRN4, STT3A, STUM, STX18, STX4, STX7, STXBP1, STXBP2, STXBP3, STYK1, STYX, SUB1, SUCLG1, SUCLG2, SUCO, SUGP2, SUGT1, SULF1,
SULF2, SULT1A1, SULT1C3, SULT1C4, SUMF1, SUMO1, SUMO4, SUN1, SUN2, SUN3, SUPT20H, SUPT3H, SUPT5H, SUPT6H, SUSD1, SUSD4, SV2C, SVIL, SVIP, SVOP, SVOPL, SYBU, SYCE1, SYCE1L, SYCP1,
SYCP2, SYCP2L, SYDE1, SYDE2, SYMPK, SYN2, SYNE1, SYNE2, SYNGAP1, SYNJ1, SYNJ2, SYNPO, SYNPO2, SYNPO2L, SYNPR, SYNRG, SYSRN, SYT1, SYT14, SYT17, SYT4, SYT6, SYTL2, SYTL4, TAAR2,
TAAR6, TAC1, TACC1, TACC2, TACC3, TADA2B, TAF15, TAF1C, TAF1D, TAF2, TAF4, TAF5L, TAF6L, TAF7L, TAFA2, TAGLN, TANC1, TANC2, TANGO2, TANGO6, TANK, TAOK3, TARBP1, TARBP2, TARS3,
TAS2R1, TAS2R16, TAS2R31, TAS2R60, TAS2R8, TASOR, TASOR2, TASP1, TATDN2, TATDN3, TAX1BP1, TBC1D1, TBC1D10A, TBC1D12, TBC1D14, TBC1D15, TBC1D16, TBC1D17, TBC1D22A, TBC1D23, TBC1D26, TBC1D2B, TBC1D31, TBC1D32, TBC1D4,
TBC1D5, TBC1D9, TBC1D9B, TBCA, TBCB, TBCC, TBCCD1, TBCD, TBCEL, TBCK, TBK1, TBL1X, TBL1XR1, TBPL1, TBR1, TBX1, TBX15, TBX2, TBX21, TBX22, TBX3, TBX4, TBXA2R, TBXAS1, TC2N,
TCAIM, TCEA2, TCERG1, TCERG1L, TCF20, TCF25, TCF4, TCF7L2, TCHH, TCIRG1, TCL1A, TCN1, TCOF1, TCP1, TCP11L1, TCP11L2, TCTN1, TDG, TDP1, TDRD1, TDRD12, TDRD3, TDRD5, TDRD9, TDRKH,
TDRP, TEAD1, TEAD2, TEAD3, TEAD4, TEC, TECPR1, TECRL, TECTA, TECTB, TEDDM1, TEKT1, TEKT3, TELO2, TENM2, TENM3, TENM4, TENT4A, TENT4B, TENT5D, TEP1, TEPSIN, TERB1, TERF1, TERF2,
TESC, TESMIN, TET2, TET3, TEX10, TEX13C, TEX14, TEX15, TEX19, TEX2, TEX264, TEX30, TEX35, TEX47, TEX52, TEX9, TF, TFAM, TFAP2A, TFAP2B, TFAP4, TFB1M, TFCP2, TFDP2, TFIP11,
TFPI2, TFRC, TG, TGFA, TGFB2, TGFB3, TGFBI, TGFBR1, TGFBR3, TGIF1, TH, THADA, THAP12, THAP4, THBS1, THBS2, THBS4, THEM4, THEM5, THEMIS, THG1L, THNSL2, THOC1, THOC2, THOC3,
THOC5, THOP1, THPO, THRB, THRSP, THSD7A, THSD7B, THUMPD2, THYN1, TIAL1, TIAM2, TIGAR, TIGD2, TIGD4, TIGD7, TIGIT, TIMELESS, TIMM17B, TIMM21, TIMM50, TIMM8A, TIMMDC1, TIMP1, TIMP2, TINAG,
TINAGL1, TINCR, TIPARP, TIPIN, TIPRL, TJAP1, TJP1, TJP3, TKFC, TKT, TKTL2, TLCD2, TLE1, TLE2, TLE3, TLE4, TLE7, TLK1, TLK2, TLN2, TLR10, TLR6, TLR9, TLX2, TM2D1,
TM4SF1, TM4SF20, TM4SF5, TM6SF2, TM7SF3, TM9SF2, TM9SF4, TMA16, TMBIM4, TMC1, TMC4, TMCC1, TMCC3, TMCO2, TMED1, TMEFF1, TMEM101, TMEM106B, TMEM108, TMEM109, TMEM116, TMEM117, TMEM120B, TMEM123, TMEM126A,
TMEM127, TMEM129, TMEM130, TMEM131L, TMEM132A, TMEM132C, TMEM132E, TMEM134, TMEM145, TMEM14A, TMEM14B, TMEM14EP, TMEM154, TMEM161B, TMEM163, TMEM165, TMEM167A, TMEM167B, TMEM168, TMEM175, TMEM176A, TMEM176B, TMEM184C, TMEM192, TMEM200A,
TMEM205, TMEM209, TMEM212, TMEM214, TMEM217, TMEM225B, TMEM229A, TMEM229B, TMEM231, TMEM232, TMEM234, TMEM237, TMEM239, TMEM244, TMEM247, TMEM248, TMEM254, TMEM255B, TMEM26, TMEM263, TMEM269, TMEM38B, TMEM39A, TMEM39B, TMEM50B,
TMEM51, TMEM52B, TMEM54, TMEM62, TMEM63A, TMEM63B, TMEM64, TMEM65, TMEM67, TMEM68, TMEM80, TMEM81, TMEM87A, TMEM91, TMEM92, TMEM94, TMLHE, TMOD2, TMPO, TMPRSS11A, TMPRSS11F, TMPRSS15, TMPRSS2, TMPRSS4, TMPRSS6,
TMPRSS9, TMTC1, TMTC2, TMTC4, TMX3, TNC, TNFAIP6, TNFAIP8, TNFRSF10A, TNFRSF10B, TNFRSF11A, TNFRSF12A, TNFRSF1B, TNFSF10, TNFSF13B, TNFSF14, TNFSF15, TNFSF8, TNFSF9, TNIP1, TNIP2, TNKS, TNN, TNNI2, TNNI3K,
TNNT3, TNPO2, TNRC18, TNRC6A, TNRC6B, TNRC6C, TNS1, TNS2, TNS3, TNXB, TOGARAM1, TOGARAM2, TOLLIP, TOM1, TOM1L2, TONSL, TOP1MT, TOP3A, TOP3B, TOP6BL, TOPBP1, TOR1AIP1, TOR2A, TOX2, TOX3,
TOX4, TP53BP1, TP53BP2, TP53I3, TP53INP1, TPBG, TPD52, TPD52L3, TPGS2, TPH1, TPH2, TPI1, TPK1, TPM3, TPM4, TPMT, TPO, TPP1, TPP2, TPR, TPRA1, TPRG1, TPST2, TPT1, TPTE,
TRA2A, TRABD, TRABD2A, TRAC, TRAF2, TRAF3IP3, TRAF5, TRAJ30, TRAJ47, TRAJ59, TRAJ6, TRAJ61, TRAK1, TRAK2, TRAM1L1, TRANK1, TRAP1, TRAPPC10, TRAPPC11, TRAPPC12, TRAPPC13, TRAPPC14, TRAPPC2, TRAPPC2B, TRAPPC8,
TRAPPC9, TRAV1-2, TRAV13-2, TRAV21, TRAV22, TRAV25, TRAV38-1, TRAV4, TRAV41, TRAV8-1, TRAV9-1, TRBC2, TRBJ1-1, TRBJ1-2, TRBV10-1, TRBV12-3, TRBV16, TRBV17, TRBV23-1, TRBV25-1, TRBV27, TRBV28, TRBV3-1, TRBV30, TRBV4-1,
TRBV4-2, TRBV5-5, TRBV6-1, TRBV6-8, TRBV7-1, TRBV7-3, TRBV7-7, TRDC, TRDJ3, TRDMT1, TREM1, TREML1, TREX2, TRGJ1, TRGJP2, TRGV1, TRGV2, TRGV4, TRHDE, TRHR, TRIB1, TRIM10, TRIM15, TRIM17, TRIM2,
TRIM22, TRIM23, TRIM24, TRIM25, TRIM27, TRIM3, TRIM31, TRIM33, TRIM35, TRIM36, TRIM37, TRIM39, TRIM4, TRIM41, TRIM47, TRIM49D1, TRIM5, TRIM52, TRIM54, TRIM55, TRIM60, TRIM67, TRIM68, TRIM7, TRIM8,
TRIML2, TRIO, TRIP11, TRIP12, TRIQK, TRIR, TRIT1, TRMT1, TRMT10A, TRMT10B, TRMT11, TRMT13, TRMT2B, TRMT5, TRMT9B, TRMU, TRPA1, TRPC6, TRPC7, TRPM1, TRPM3, TRPM4, TRPM7, TRPM8, TRPV1,
TRPV2, TRPV4, TRPV6, TRUB1, TSC2, TSC22D1, TSGA10, TSGA10IP, TSHR, TSHZ2, TSLIG2, TSLIG3A, TSLIG3B, TSLP, TSNARE1, TSNAX, TSNAX-DISC1, TSPAN14, TSPAN15, TSPAN31, TSPAN33, TSPAN8, TSPOAP1, TSPYL5, TSR1,
TTBK1, TTBK2, TTC1, TTC14, TTC16, TTC17, TTC19, TTC21A, TTC21B, TTC22, TTC23, TTC24, TTC28, TTC29, TTC3, TTC31, TTC34, TTC38, TTC39A, TTC39C, TTC5, TTC6, TTC7A, TTC8, TTI1,
TTK, TTLL3, TTLL4, TTLL5, TTLL7, TTLL9, TTN, TTR, TTYH1, TTYH2, TUBA1C, TUBA3D, TUBE1, TUBG2, TUBGCP2, TUBGCP3, TUBGCP4, TUBGCP5, TUBGCP6, TUFT1, TULP1, TULP3, TULP4, TUT4, TUT7,
TVP23A, TWF1, TXNDC11, TXNDC12, TXNDC15, TXNDC5, TXNDC9, TXNL1, TXNL4B, TXNRD1, TYK2, TYMS, TYROBP, TYRP1, TYW1B, TYW3, U2SURP, UACA, UAP1, UBA5, UBA6, UBA7, UBAC2, UBAP1, UBAP2,
UBAP2L, UBASH3A, UBB, UBE2D2, UBE2E3, UBE2G2, UBE2J1, UBE2L5, UBE2L6, UBE2M, UBE2QL1, UBE2S, UBE2T, UBE2U, UBE2W, UBE3A, UBE3B, UBE3C, UBL7, UBLCP1, UBN1, UBP1, UBQLN2, UBR3, UBR4,
UBR5, UCHL1, UCK2, UFL1, UFSP2, UGGT1, UGT1A10, UGT2B4, UGT3A1, UHRF1, UHRF2, UIMC1, ULK1, ULK2, ULK3, ULK4, UMAD1, UMOD, UMODL1, UMPS, UNC119, UNC13C, UNC45A, UNC50, UNC5CL,
UNC79, UNC93A, UNC93B1, UNKL, UPF2, UPK1A, UQCR11, UQCRC1, UQCRC2, URAD, URGCP, UROS, USF1, USF2, USF3, USP11, USP17L18, USP17L23, USP17L24, USP19, USP20, USP21, USP25, USP29, USP3,
USP33, USP34, USP36, USP37, USP39, USP40, USP43, USP44, USP45, USP46, USP47, USP48, USP50, USP53, USP54, USP7, USP8, UTP20, UTP23, UTP25, UTRN, UTS2, UTS2B, UVRAG, UVSSA,
UXS1, VAMP1, VAMP7, VAPA, VAPB, VARS1, VARS2, VAV1, VAV3, VCAM1, VCAN, VDAC2, VDAC3, VDR, VEGFA, VEGFB, VEGFC, VEPH1, VEZT, VGF, VGLL3, VGLL4, VILL, VIM, VIPAS39,
VIRMA, VMP1, VOPP1, VPS13A, VPS13B, VPS13C, VPS13D, VPS26C, VPS28, VPS29, VPS33A, VPS33B, VPS35, VPS35L, VPS39, VPS41, VPS45, VPS4A, VPS52, VPS53, VPS54, VPS72, VPS8, VRK1, VRK2,
VSIG10, VSIG4, VSIR, VSTM2A, VTA1, VTCN1, VTI1A, VWA3A, VWA3B, VWA5A, VWA5B2, VWC2, VWC2L, VWCE, VWDE, VWF, VXN, WAC, WARS1, WAS, WASHC3, WASHC4, WASHC5, WBP1, WBP1L,
WBP2NL, WDFY1, WDFY3, WDPCP, WDR11, WDR12, WDR17, WDR18, WDR19, WDR20, WDR24, WDR26, WDR27, WDR36, WDR43, WDR45, WDR49, WDR53, WDR59, WDR62, WDR64, WDR7, WDR72, WDR73, WDR77,
WDR86, WDR89, WDR90, WDR91, WDR97, WDTC1, WEE1, WFDC2, WFDC5, WFDC6, WFIKKN2, WHAMM, WHRN, WIPF1, WIZ, WNK1, WNK2, WNK4, WNT10A, WNT2, WNT2B, WNT5A, WNT5B, WNT6, WRAP53,
WRAP73, WSB1, WSB2, WSCD1, WSCD2, WT1, WTAP, WTIP, WWC1, WWOX, WWP1, WWP2, WWTR1, XAF1, XAGE3, XDH, XG, XIAP, XKR4, XKR6, XKR7, XPC, XPNPEP3, XPO1, XPO5,
XPO6, XPO7, XRCC1, XRCC5, XRN1, XRN2, XRRA1, XXYLT1, XYLT1, XYLT2, YAE1, YARS1, YEATS2, YES1, YIPF2, YIPF7, YKT6, YLPM1, YPEL3, YPEL4, YTHDC1, YWHAB, YWHAZ, YY1AP1, ZAR1,
ZAR1L, ZBBX, ZBED5, ZBED8L, ZBP1, ZBTB16, ZBTB17, ZBTB20, ZBTB22, ZBTB26, ZBTB34, ZBTB35, ZBTB38, ZBTB40, ZBTB44, ZBTB45, ZBTB46, ZBTB7C, ZC2HC1A, ZC3H11A, ZC3H11D, ZC3H12C, ZC3H12D, ZC3H14, ZC3H15,
ZC3H18, ZC3H4, ZC3H7A, ZC3HAV1, ZC3HC1, ZCCHC14, ZCCHC2, ZCCHC4, ZCCHC8, ZCCHC9, ZDBF2, ZDHHC11, ZDHHC14, ZDHHC16, ZDHHC17, ZDHHC18, ZDHHC2, ZDHHC23, ZDHHC24, ZDHHC5, ZDHHC6, ZDHHC7, ZEB1, ZEB2, ZFAND1,
ZFAND3, ZFAT, ZFC3H1, ZFHX3, ZFHX4, ZFP14, ZFP57, ZFP90, ZFPL1, ZFPM2, ZFR2, ZFYVE16, ZFYVE21, ZFYVE26, ZFYVE28, ZG16B, ZHX3, ZIM2, ZIM3, ZKSCAN1, ZKSCAN7, ZMAT4, ZMPSTE24, ZMYM2, ZMYND10,
ZMYND11, ZMYND12, ZMYND8, ZNF100, ZNF107, ZNF112, ZNF117, ZNF136, ZNF148, ZNF16, ZNF160, ZNF17, ZNF175, ZNF177, ZNF18, ZNF180, ZNF185, ZNF19, ZNF195, ZNF197, ZNF207, ZNF208, ZNF213, ZNF215, ZNF219,
ZNF225, ZNF227, ZNF230, ZNF235, ZNF236, ZNF24, ZNF253, ZNF254, ZNF266, ZNF28, ZNF281, ZNF282, ZNF286A, ZNF311, ZNF317, ZNF318, ZNF320, ZNF321P, ZNF322, ZNF331, ZNF333, ZNF334, ZNF343, ZNF347, ZNF35,
ZNF382, ZNF384, ZNF385A, ZNF385D, ZNF397, ZNF407, ZNF410, ZNF419, ZNF420, ZNF431, ZNF432, ZNF438, ZNF443, ZNF451, ZNF462, ZNF479, ZNF48, ZNF480, ZNF485, ZNF486, ZNF496, ZNF501, ZNF506, ZNF510, ZNF516,
ZNF518A, ZNF518B, ZNF525, ZNF532, ZNF540, ZNF541, ZNF548, ZNF558, ZNF559, ZNF561, ZNF566, ZNF567, ZNF568, ZNF569, ZNF570, ZNF582, ZNF583, ZNF585B, ZNF594, ZNF597, ZNF608, ZNF618, ZNF625, ZNF625-ZNF20, ZNF638,
ZNF639, ZNF641, ZNF644, ZNF662, ZNF665, ZNF668, ZNF670, ZNF670-ZNF695, ZNF675, ZNF677, ZNF678, ZNF682, ZNF684, ZNF687, ZNF695, ZNF696, ZNF704, ZNF705A, ZNF709, ZNF721, ZNF722, ZNF729, ZNF730, ZNF740, ZNF75D,
ZNF76, ZNF761, ZNF766, ZNF778, ZNF780B, ZNF782, ZNF793, ZNF80, ZNF804A, ZNF81, ZNF816, ZNF821, ZNF827, ZNF83, ZNF835, ZNF839, ZNF84, ZNF841, ZNF85, ZNF862, ZNF865, ZNF875, ZNF888, ZNF91, ZNF98,
ZNFX1, ZNG1A, ZNG1C, ZNG1E, ZP3, ZPBP, ZPBP2, ZPLD1, ZPR1, ZRANB1, ZRANB2, ZSCAN12, ZSCAN20, ZSCAN25, ZSCAN32, ZSCAN5A, ZSCAN9, ZSWIM2, ZSWIM4, ZSWIM8, ZYX
